# polar body extrusion after meiotic divisions (GO:0040038)

Organism: Homo sapiens
Source: miEAA, GO Annotations indirect mature

microRNAs (54):
- hsa-miR-101-3p
- hsa-miR-1247-3p
- hsa-miR-125a-3p
- hsa-miR-1470
- hsa-miR-151a-5p
- hsa-miR-181a-5p
- hsa-miR-181b-5p
- hsa-miR-181c-5p
- hsa-miR-181d-5p
- hsa-miR-186-5p
- hsa-miR-1976
- hsa-miR-215-3p
- hsa-miR-218-5p
- hsa-miR-3123
- hsa-miR-3137
- hsa-miR-331-3p
- hsa-miR-335-5p
- hsa-miR-369-3p
- hsa-miR-371a-5p
- hsa-miR-371b-5p
- hsa-miR-372-5p
- hsa-miR-373-5p
- hsa-miR-374c-3p
- hsa-miR-374c-5p
- hsa-miR-378a-5p
- hsa-miR-3925-5p
- hsa-miR-3934-5p
- hsa-miR-3976
- hsa-miR-4262
- hsa-miR-4279
- hsa-miR-4282
- hsa-miR-4469
- hsa-miR-4662a-3p
- hsa-miR-4667-3p
- hsa-miR-4722-3p
- hsa-miR-4738-3p
- hsa-miR-484
- hsa-miR-498-5p
- hsa-miR-510-5p
- hsa-miR-5193
- hsa-miR-616-5p
- hsa-miR-655-3p
- hsa-miR-6727-3p
- hsa-miR-6747-3p
- hsa-miR-6749-3p
- hsa-miR-6777-3p
- hsa-miR-6778-3p
- hsa-miR-6790-3p
- hsa-miR-6801-3p
- hsa-miR-6810-3p
- hsa-miR-6821-3p
- hsa-miR-764
- hsa-miR-769-5p
- hsa-miR-99a-5p
